# Cilazapril Metabolism Pathway

Organism: Homo sapiens
Source: SMPDB, Enrichment Map gene sets

Genes (1):
ACE

Identifier: SMP0000592
